Organism: Homo sapiens
Source: ChEA3 tissue library, urinary
Content: genes co-expressed with the factor in samples of this tissue

Co-expressed genes (300):
EIF1AX, C6orf120, TSPAN3, RPL5, TDG, TAF7, ZNF287, NDUFAF4, RABEP1, ZBED8L, PPP2R3C, YTHDF2, ZFP1, MSANTD4, TMEM242, EID2, ING3, HEY2, ASNSD1, MBIP, BEX2, BEX4, PPIL4, KATNA1, MED7,
COIL, CGRRF1, RPF2, ASF1A, EIF5, DNAAF2, MORF4L1, PDCD2, SMIM10L1, RBM22, FKBP3, TCEAL8, EEF1E1, ZNF354A, SMARCE1, CCNJ, CNOT7, PAIP1, MTNAP1, METAP2, CAAP1, ZFR, COPS4, CNIH1, SRSF3,
ELOVL4, PSMC6, UQCRFS1, TMEM170B, SRP9, GSPT2, RBBP7, PCMT1, TFAM, PGBD1, ZIK1, SLC35B4, SSB, PUS3, RPL6, DERL2, TMEM216, HDAC2, ZNF830, UBE2N, LTV1, CDC5L, ACP1, DCPH1, HNRNPH2,
CCDC43, BEX3, PLAC1, RANBP6, ADPRM, ANKRD49, PSMA4, JADE3, SRSF12, CDC40, XRCC6P1, SMIM17, LIN28B, BRMS1L, EIF3M, MIS12, CADM1, EID1, DNAJC25, ZNF30, PSMD10, NEK3, HSDL1, LRCH2, FUNDC1,
COPS3, NOL11, TUBB2B, AASDHPPT, TXLNG, AKIRIN1, RBM18, BMI1, CCDC117, PPP4R3A, PSMC1, TIGD7, KIAA1586, WASF1, ATP6V1G2, GLO1, UQCC6, C10orf88, HSF2, RTRAF, NUDT10, PHF10, VTA1, SMIM13, ZNF416,
USP11, COX5A, TAF11, DRG1, RPL17, ZNF146, NIPSNAP2, SLU7, ARB2A, RARS2, ATXN7L3B, RIOK2, UBTD2, PRDX4, MINPP1, CDO1, DHX40, DDX20, LANCL2, DDX50, PPIL1, NSMCE4A, SEC63, SUMO2, DYNLT2,
PPP2CA, PM20D2, MACIR, C5orf24, SMG8, JAGN1, COMMD2, DIMT1, EIF1B, RAB4A, EIF2B1, ZSCAN26, FAM8A1, MORF4L2, KIFBP, DDX1, CCL23, SLC35F1, SERP2, YWHAE, POLR1F, PIN4, HSBP1, SRP54, NECAB1,
SNW1, PDCD5, ABITRAM, C18ORF21, RAMAC, ZBTB26, GPBP1, AGGF1, H2AZ2, ACTR6, PPP6C, BEND4, COX11, WTAP, STRAP, TCP1, HNRNPR, NUFIP1, LIPT2, ZNF181, SCML1, ZNF204P, CCDC28A-AS1, PRPSAP2, SOX11,
TSG101, SLC25A17, SKP1, SMC3, RP11-440D17.5, PWP1, ATF1, NPPC, SCML2, C1orf52, XPA, NOP56, CENPV, HMGN1, IL17D, TIMM8A, TCF24, BCLAF1, DYNC1LI1, C11orf58, HNRNPC, SUMO1, RWDD1, SRSF7, ELAC1,
NSA2, MEX3B, MARCHF5, UBA2, RPL36P4, MRPL50, MSH6, PLS3, ANP32A, GXYLT1, TAF5, GABARAPL2, PJA1, RIOK1, CTR9, SMNDC1, THAP12, DCLRE1A, GNPAT, HACD3, SMC1A, TBPL1, ZUP1, KLHL23, THAP1,
GTF3C4, PSMB1, RPAP3, NACA, OCIAD1, INTS14, THAP10, MYEF2, TERF2IP, RNF8, RAB9A, BTF3, NT5C3B, ASB7, OCA2, ARL5B, GPRASP2, R3HCC1, CDC23, ARL3, USP1, IFTAP, ZNF260, CIAO1, ATP6V1G1,
ID4, NDUFA12, RPL15P3, RPF1, TRMT10C, USP51, VBP1, SARNP, RFXAP, FAM217B, CGGBP1, ZNF286A, NGDN, PSMB5, ZNF138, BCCIP, DHX40P1, DNAJC18, SLC25A14, IGF2BP1, SNX6, UBR7, RP9, LBR, HNRNPDL

Transcription factor: ZNF582 (zinc finger protein 582)
